Organism: Mus musculus
Source: Enrichr library Azimuth 2023
Set type: marker genes of a cell type
Resource: https://azimuth.hubmapconsortium.org/

Genes (9):
- Cntnap3 (contactin associated protein-like 3)
- Fgf13 (fibroblast growth factor 13)
- Lamp5 (lysosomal-associated membrane protein family, member 5)
- Lhx6 (LIM homeobox protein 6)
- Myo5b (myosin VB)
- Nxph1 (neurexophilin 1)
- Ptprm (protein tyrosine phosphatase receptor type M)
- Reln (reelin)
- Tacr1 (tachykinin receptor 1)

Gene set: Mouse Motor Cortex-cluster-Lamp5+ Lhx6+ GABAergic Neuron
